Organism: Macaca mulatta
Source: Gene Ontology annotations
Aspect: molecular function
Evidence codes: IBA biological aspect of ancestor; IEA electronic annotation

Genes annotated directly (1):
- ITPK1 (inositol-tetrakisphosphate 1-kinase): enables, IEA; IBA

GO term: inositol-3,4,5,6-tetrakisphosphate 1-kinase activity
Catalysis of the reaction: 1D-myo-inositol 3,4,5,6-tetrakisphosphate + ATP = 1D-myo-inositol 1,3,4,5,6-pentakisphosphate + ADP + H+.
Identifier: GO:0047325
Synonyms: inositol 3,4,5,6-tetrakisphosphate 1-kinase activity
Parent terms: is a inositol tetrakisphosphate kinase activity
